Organism: Xenopus tropicalis
Source: Gene Ontology annotations
Aspect: cellular component
Evidence codes: IBA biological aspect of ancestor; IEA electronic annotation; ISS sequence or structural similarity

Genes annotated directly (1):
- arih1 (ariadne RBR E3 ubiquitin protein ligase 1): located in, ISS

Genes annotated directly: located in, IEA (6):
- ncor2
- siral1 (SIR2 antiphage like 1)
- sumo1 (small ubiquitin like modifier 1)
- tp53bp1 (tumor protein p53 binding protein 1)
- tp53inp1
- tp53inp2

Genes annotated directly: is active in, IBA (6):
- pqbp1 (polyglutamine binding protein 1)
- snapc2
- msantd1 (Myb/SANT-like DNA-binding domain containing 1)
- lsm10
- srrt (serrate, RNA effector molecule)
- rmi1 (RecQ mediated genome instability 1)

Further genes annotated to more specific terms (154):
srsf6, spop, smndc1, zpr1, ark2c, frg1, ccnl2, snrnp70, casp8ap2, msl1, nxf1, abitram, pias3, mtor, crnkl1, maml3, ylpm1, chek2, fto, pskh1, rfwd3, cwc22, znf830, zc3h12b, hipk3,
glis2, ppih, maml2, pias2, alyref, sumo3, vrk1, zc3h14, tgs1, hmbox1, hspb3, hipk1, tia1, poldip3, srp54, gemin6, ascc3, aff2, rnf111, thoc7, gemin2, chn2, dkc1, wtap, pin1,
khnyn, ak6, uspl1, prpf6, tdp2, dazap2, ppp1r8, prpf31, eif4a3, nbn, atoh8, u2af2, rbm11, smn1, arl6ip4, prpf4, hipk2, morc3, LOC105945150, tut1, tenm2, pspc1, zc3h12a, thoc5, sf3b1,
prpf40b, pnisr, srsf1, arglu1, nono, alkbh5, rnf4, dyrk1a.2, inppl1a, sqstm1, tenm1, srsf3, toe1, ddx46, ccnl1, daxx, dyrk1a, pten, setd1a, fam76b, LOC100144954, rmi2, prpf18, mapk7, habp4,
ppp1cc, rbm15b, sarnp, akap17a, srsf5a, ppp1ca, srpk3, hnrnpu, ppargc1a, dhx36, rpa1, usp7, cpsf6, plcb1, fyttd1, lsg1, cdk13, pias1, rpa2, sfpq, dgkq, maml1, ctr9, cdc5l, cbll1,
casc3, chfr, psme4, prpf40a, cdk12, LOC100497901, setd1b, srsf10, rchy1, sf3a1, scnm1, n4bp1, mtrex, wt1, LOC116406627, pnn, rnps1, thoc3, smu1, LOC101730243, ankrd2, gtf2h2, LOC100490513, chtop, zc3h12c,
ogg1, fbl, rbm8a, coil

GO term: nuclear body
Membraneless organelle present in the nucleoplasm and usually visible by confocal microscopy.
Identifier: GO:0016604
Parent terms: is a intracellular membraneless organelle; part of nucleoplasm
Child terms with annotated genes: PML body (36); Gemini of Cajal bodies (5); nuclear ribonucleoprotein granule (120)
